structural constituent of ribosome
Candida tropicalis MYA-3404, Gene Ontology annotations

The action of a molecule that contributes to the structural integrity of the ribosome.

Identifier: GO:0003735
Parent terms: is a structural molecule activity
Aspect: molecular function
Evidence codes: IEA electronic annotation

Genes annotated directly: enables, IEA (90):
RPL19A, CTRG_06131, RPS1, RPL16A, MRP20, CTRG_00104, CTRG_01463, RPP2B, RPL17B, CTRG_02893, IMG2, YML6, RPS14B, RPS20, RPL20B, MRPL8, RPL28, RPL4B, UBI3, CTRG_06189, MRP17, RPS22A, CTRG_01166, RPS26A, RPL10,
RPL11, MRP2, RPS27A, CTRG_01738, RPP1B, RPS23A, CTRG_00804, MRPL19, CTRG_04270, CTRG_01707, RPS3, CTRG_05254, CTRG_05603, RPL38, CTRG_04487, MRPL10, CTRG_04721, CTRG_00470, RPS7A, RPL23A, RPL21A, RPL3, RPL13, CTRG_04574, RPS6A,
MRP7, RPP1A, RPP0, RPL10A, CTRG_01025, CTRG_03076, CTRG_01448, RPL12, RPL29, RPS12, RPL5, RPS15, CTRG_03083, CTRG_01376, RPS18, CTRG_03053, CTRG_02237, CTRG_02654, RPL15A, CIC1, RPL9B, RPS8A, CTRG_05235, RPL27A, MRPS9,
RPS5, CTRG_00948, RPL40B, MRPL6, MRPL33, CTRG_04455, CTRG_00419, CTRG_04883, CTRG_02731, CTRG_03301, CTRG_03254, RPS27, RPL18, RPS42, CTRG_01616
